Organism: Homo sapiens
Source: Harmonizome dataset GeneRIF Biological Term Annotations
Set type: biological term
Association: gene-biological term associations from literature-supported statements describing functions of genes
Measurement: association by literature curation

Genes (9):
HLA-DRB1, ELAVL1, HNRNPK, CD209, HRAS, MTOR, BAD, RPSA, MIF

Gene set: sindbis
